hindbrain (part 1 of 2)
Danio rerio, ZFIN single-gene phenotypes, by affected structure or process

The most posterior of the three principal regions of the brain. In mammals and birds the hindbrain is divided into a rostral metencephalon and a caudal myelencephalon. In zebrafish, with the exception of the cerebellum, the ventral remainder of the metencephalon can be separated only arbitrarily from the more caudal myelencephalic portion of the medulla oblongata and thus these are not distinguished here. From Neuroanatomy of the Zebrafish Brain.

Identifier: ZFA:0000029
Synonyms: rhombencephalon
Parent terms: is a anatomical entity; is a multi-tissue structure; part of brain
Child terms with annotated genes: cerebellum (156); fourth ventricle (179); medulla oblongata (123); rhombomere (108); floor plate rhombomere region (2); rhombic lip (3); hindbrain nucleus (70); hindbrain commissure (18); hindbrain interneuron (12)
Aspect: zebrafish anatomy

Genes whose perturbation gives this phenotype (420):
- lima1a: (decreased amount) lima1a<tud39Gt/+> (AB) ZDB-PUB-151119-16; (absent) lima1a<tud39Gt/tud39Gt> (AB) ZDB-PUB-151119-16
- magi3b: (central artery spatial pattern) s843Tg/s843Tg + CRISPR1-magi3b ZDB-PUB-220602-17
- cud: (quality) cud<m409> (AB) ZDB-PUB-060503-2; (quality) cud<m432> (AB) ZDB-PUB-060503-2
- unm_tl17e: (dorsal region degenerate) unm_tl17e<tl17e/tl17e> ZDB-PUB-970210-19
- beb: (undulate) beb<m240/m240> (AB) ZDB-PUB-970210-18; (quality) beb<m240> (AB) ZDB-PUB-060503-2
- rfng: (decreased width) WT + MO1-rfng + MO2-rfng ZDB-PUB-050125-4
- rcor1: (increased amount) rcor1<sbu54/sbu54> ZDB-PUB-190714-6; (mislocalised) rcor1<sbu54/sbu54> ZDB-PUB-190714-6; (increased distribution) rcor1<sbu54/sbu54> ZDB-PUB-190714-6
- rps9: (increased size) rps9<la490/la490> (AB) ZDB-PUB-191022-3; (morphology) rps9<la491/la491> (AB) ZDB-PUB-191022-3; (increased size) rps9<la491/la491> (AB) ZDB-PUB-191022-3; 1 more
- arnt2: (anterior/posterior pattern specification disrupted) arnt2<hi1715Tg/hi1715Tg> (AB/TU) ZDB-PUB-100910-14; (axon morphology) arnt2<hi1715Tg/hi1715Tg> (AB/TU) ZDB-PUB-100910-14; (axon mislocalised) arnt2<hi1715Tg/hi1715Tg> (AB/TU) ZDB-PUB-100910-14; 1 more
- rpl12: (quality) rpl12<hi3076Tg> ZDB-PUB-060503-2
- ift54: (increased length) traf3ip1<tp49d/tp49d> ZDB-PUB-240613-8; (regulation of neuronal action potential decreased process quality) traf3ip1<tp49d/tp49d>; jf7Tg ZDB-PUB-240613-8
- sf3b5: (quality) sf3b5<hi2271Tg> ZDB-PUB-060503-2
- enpp2: (oligodendrocyte decreased amount) AB + MO3-enpp2 ZDB-PUB-120724-31; (oligodendrocyte decreased amount) AB + MO4-enpp2 ZDB-PUB-120724-31
- tpp1: (lysosome increased size) tpp1<sa11/sa11> ZDB-PUB-130423-4
- glrx2: (apoptotic) WT + MO1-glrx2 ZDB-PUB-111206-8
- hnf1ba: (morphology) hnf1ba<hi2169Tg> ZDB-PUB-081121-18; (irregular spatial pattern) hnf1ba<hi548Tg/hi548Tg> ZDB-PUB-020521-9
- atoh1a: (absent) atoh1a<fh282/fh282>; hzm2Tg; pfu103Tg ZDB-PUB-200207-7; (increased amount) atoh1a<fh282/fh282>; hzm2Tg; pfu103Tg ZDB-PUB-200207-7; (neuroblast delamination decreased occurrence) atoh1a<fh282/fh282>; hzm2Tg; pfu103Tg ZDB-PUB-200207-7; 2 more
- mgaa (MAX dimerization protein MGA a): (edematous) WT + MO1-mgaa ZDB-PUB-100105-40; (apoptotic) WT + MO1-mgaa ZDB-PUB-100105-40; (aplastic) WT + MO2-mgaa ZDB-PUB-100105-40; 4 more
- adarb1a: (apoptotic process increased process quality) WT + MO2-adarb1a ZDB-PUB-140514-8; (apoptotic process increased process quality) WT + MO1-adarb1a ZDB-PUB-140514-8
- grhl2b: (apoptotic) WT + MO2-grhl2b ZDB-PUB-120111-25
- pbx4: (quality) pbx4<b557/b557> ZDB-PUB-060503-2; (decreased amount) pbx4<b557/b557> ZDB-PUB-110701-9
- ift74: (cilium decreased distribution) hsc5Tg + MO2-ift74 (TU) ZDB-PUB-210204-5; (cilium decreased amount) hsc5Tg + MO2-ift74 (TU) ZDB-PUB-210204-5; (cilium decreased length) hsc5Tg + MO2-ift74 (TU) ZDB-PUB-210204-5; 2 more
- syngap1b: (GABAergic neuron decreased amount) WT + MO1-syngap1b ZDB-PUB-150418-11; (glutamatergic neuron decreased amount) WT + MO1-syngap1b ZDB-PUB-150418-11; (apoptotic) nksaigff213aGt; nns14Tg + MO1-syngap1b ZDB-PUB-150418-11
- reln: (serotonin increased amount) reln<ic3032/ic3032> ZDB-PUB-191015-11
- ddf: (morphology) ddf<ti251/ti251> ZDB-PUB-970210-21; (quality) ddf<tc289> ZDB-PUB-060503-2; (morphology) ddf<tc289/tc289> ZDB-PUB-970210-21; 4 more
- coro1a: (axon disorganized) WT + MO1-coro1a ZDB-PUB-120510-20; (axon decreased length) WT + MO1-coro1a ZDB-PUB-120510-20
- cdh4: (decreased size) WT + MO1-cdh4 ZDB-PUB-050603-2; (decreased size) WT + MO2-cdh4 ZDB-PUB-050603-2
- ubiad1 (UbiA prenyltransferase domain containing 1): (hemorrhagic) ubiad1<s587a/s587a> ZDB-PUB-130410-15
- h2az2b (H2A.Z variant histone 2b): (decreased height) WT + MO1-h2az2b ZDB-PUB-171104-2
- zic2a: (malformed) WT + MO1-zic2a + MO2-zic2a ZDB-PUB-070122-30; (malformed) WT + MO3-zic2a ZDB-PUB-070122-30
- tfip11: (hydrocephalic) tfip11<sa3219/sa3219> (TL) ZDB-PUB-120207-1
- ogt.2: (decreased size) WT + MO1-ogt.2 ZDB-PUB-090424-24
- rps29: (undulate) AB + MO1-rps29 ZDB-PUB-061229-22
- trim69: (decreased amount) WT + MO1-trim69 ZDB-PUB-160407-2
- lnd: (quality) lnd<tf21a> ZDB-PUB-060503-2
- egl: (quality) egl<m691> (AB) ZDB-PUB-060503-2
- elavl1b: (dilated) WT + MO1-elavl1b ZDB-PUB-150628-2
- meox1: (morphology) meox1<tm26/tm26> ZDB-PUB-970210-11; (quality) meox1<tm26/tm26> ZDB-PUB-060503-2; (deformed) meox1<tm26/tm26> ZDB-PUB-970210-13
- pycr1b: (decreased size) WT + MO2-pycr1b ZDB-PUB-150414-9
- rps11: (quality) rps11<hi2799Tg> ZDB-PUB-060503-2
- fkbp4: (regulation of autophagosome maturation decreased process quality) fkbp4<kbc3/+>; kbc4Tg (AB) ZDB-PUB-240809-15; (autolysosome decreased amount) fkbp4<kbc3/+>; kbc4Tg (AB) ZDB-PUB-240809-15; (regulation of autophagosome maturation decreased process quality) fkbp4<kbc3/kbc3>; kbc4Tg (AB) ZDB-PUB-240809-15; 1 more
- sema4d: (apoptotic) WT + MO1-sema4d ZDB-PUB-130322-37
- snord118a: (swollen) snord118a<ue501/ue501>; s843Tg ZDB-PUB-200504-2; (increased amount) snord118a<ue501/ue501>; ue503Tg ZDB-PUB-200504-2
- gnl3l: (quality) gnl3l<hi1437Tg> ZDB-PUB-060503-2; (quality) gnl3l<hi3439Tg> ZDB-PUB-060503-2
- kctd13: (axon disorganized) WT + MO2-kctd13 ZDB-PUB-120510-20; (axon decreased length) WT + MO2-kctd13 ZDB-PUB-120510-20
- lamc1: (quality) lamc1<tm89/tm89> ZDB-PUB-060503-2; (quality) lamc1<ti263a/ti263a> ZDB-PUB-060503-2; (morphology) lamc1<to216a/to216a> ZDB-PUB-970210-13; 26 more
- ccsapb: (neuroepithelial cell decreased amount) AB + MO1-ccsapb + MO4-tp53 ZDB-PUB-120412-14
- dab2: (increased amount) ia5Tg/+; zn1Tg/+ + CRISPR1-dab2 ZDB-PUB-160113-5
- atl: (morphology) atl<ty86a/ty86a> ZDB-PUB-970210-17; (quality) atl<tm48> ZDB-PUB-060503-2; (morphology) atl<tc234b/tc234b> ZDB-PUB-970210-17; 5 more
- shank3a: (glutamatergic neuron decreased amount) WT + MO2-shank3a ZDB-PUB-150418-11; (GABAergic neuron decreased amount) WT + MO2-shank3a ZDB-PUB-150418-11; (apoptotic) nksaigff213aGt; nns14Tg + MO2-shank3a ZDB-PUB-150418-11
- psen1 (presenilin 1): (hydrocephalic) WT + MO3-psen1 ZDB-PUB-090706-9; (microglial cell increased amount) psen1<uaa10/+> ZDB-PUB-200125-10
- zic5 (Zic family zinc finger 5): (cell proliferation in hindbrain ventricular zone increased occurrence) WT + MO2-zic5 ZDB-PUB-120522-10
- ppp1r12a: (axon mislocalised) ppp1r12a<hi2653Tg/hi2653Tg> (AB/TU) ZDB-PUB-100910-14; (glial cell (sensu Vertebrata) mislocalised) ppp1r12a<hi2653Tg/hi2653Tg> (AB/TU) ZDB-PUB-100910-14
- cgasa: (atrophied) WT + MO1-cgasa ZDB-PUB-150515-5
- rps19: (opaque) AB + MO1-rps19 ZDB-PUB-061229-22; (undulate) AB + MO1-rps19 ZDB-PUB-061229-22
- gle1: (oligodendrocyte spatial pattern) gle1<hi4161aTg/hi4161aTg> (TL) ZDB-PUB-160228-2
- fll: (decreased thickness) fll<m517/m517> (AB) ZDB-PUB-970210-14; (flat) fll<m517/m517> (AB) ZDB-PUB-970210-14
- mcm5: (cell population proliferation decreased process quality) mcm5<zf3604/zf3604> (AB) ZDB-PUB-210616-37; (decreased distribution) AB + MO1-mcm5 ZDB-PUB-210616-37; (increased distribution) AB + MO1-mcm5 ZDB-PUB-210616-37; 4 more
- lpin1a (lipin 1a): (decreased amount) AB + MO2-lpin1a ZDB-PUB-210120-2
- cyp26b1: (decreased size) rw0Tg + MO3-cyp26b1 ZDB-PUB-070711-40; (morphology) WT + MO3-cyp26b1 ZDB-PUB-070711-40
- nup133: (axon decreased amount) WT + MO1-nup133 ZDB-PUB-181115-9
- spw: (quality) spw<m541> (AB) ZDB-PUB-060503-2; (quality) spw<m332> (AB) ZDB-PUB-060503-2
- tfap2a: (quality) tfap2a<m819/m819> ZDB-PUB-060503-2; (decreased amount) tfap2a<nt30/nt30> ZDB-PUB-190605-5
- cep290: (hydrocephalic) cep290<sa1383/sa1383> ZDB-PUB-220614-4
- plxna4: (apoptotic process increased occurrence) plxna4<ca307/ca307> ZDB-PUB-230608-31; (cranial motor neuron decreased amount) plxna4<ca307/ca307> ZDB-PUB-230608-31
- kdm1a: (apoptotic) AB + MO2-kdm1a ZDB-PUB-090505-20
- dpm3: (decreased amount) AB + MO2-dpm3 ZDB-PUB-160614-13
- hub: (quality) hub<m727> (AB) ZDB-PUB-060503-2
- nos1: ((3,4-dihydroxyphenyl)acetic acid decreased amount) nos1<sh336/sh336> ZDB-PUB-170928-4; (noradrenaline decreased amount) nos1<sh336/sh336> ZDB-PUB-170928-4; (serotonin increased amount) nos1<sh336/sh336> ZDB-PUB-170928-4
- sat: (degenerate) sat<m465/m465> (AB) ZDB-PUB-970210-18; (quality) sat<m465> (AB) ZDB-PUB-060503-2
- dtx1: (neuroblast decreased amount) TU + MO1-dtx1 ZDB-PUB-151231-7
- voy: (quality) voy<m766> (AB) ZDB-PUB-060503-2
- rpl10: (apoptotic process increased process quality) WT + MO2-rpl10 ZDB-PUB-141016-1
- alk: (apoptotic) WT + MO2-alk + MO3-alk ZDB-PUB-130610-68; (apoptotic) WT + MO1-alk ZDB-PUB-130610-68; (decreased size) WT + MO1-alk ZDB-PUB-130610-68; 3 more
- nr2f1a: (apoptotic process increased frequency) nr2f1a<sud21/sud21> ZDB-PUB-240124-11; (absent) nr2f1a<el512/el512> ZDB-PUB-171122-3
- cad: (mitotic cell cycle decreased process quality) cad<sl23/sl23> ZDB-PUB-140113-22
- shm: (quality) shm<mi158> ZDB-PUB-060503-2
- ap1g1: (decreased amount) WT + MO2-ap1g1 ZDB-PUB-170405-7; (morphology) WT + MO2-ap1g1 ZDB-PUB-170405-7
- rpl19: (quality) rpl19<hi1987Tg> ZDB-PUB-060503-2
- znf385c: (apoptotic) WT + MO1-znf385c ZDB-PUB-150201-4
- rpl11: (malformed) WT + MO1-rpl11 ZDB-PUB-090112-14
- alox12: (decreased size) AB + MO1-alox12 ZDB-PUB-111207-10
- exosc3: (decreased size) WT + MO2-exosc3 ZDB-PUB-120503-11; (morphology) rw0Tg + MO1-exosc3 ZDB-PUB-160520-7
- mir124-1 (microRNA 124-1): (oligodendrocyte decreased amount) WT + MO1-mir124-1 ZDB-PUB-150711-3
- ptpn22: (edematous) f1Tg + MO2-ptpn22 ZDB-PUB-221228-3
- aldh1a3: (decreased amount) AB + MO1-aldh1a3 ZDB-PUB-170512-2
- chd5: (decreased amount) WT + MO2-chd5 ZDB-PUB-150621-4
- dpm2: (decreased amount) AB + MO2-dpm2 ZDB-PUB-160614-13
- cygb1: (cell death increased process quality) cygb1<sud20/sud20> (RW) ZDB-PUB-201229-21; (flattened) cygb1<sud20/sud20> (RW) ZDB-PUB-201229-21
- rgd: (neuron mislocalised) rgd<rw395/rw395>; rw0Tg ZDB-PUB-070820-12; (neuron mislocalised) rgd<rw218/rw218>; rw0Tg ZDB-PUB-070820-12; (neuron mislocalised) rgd<rw520/rw520>; rw0Tg ZDB-PUB-070820-12
- rasa1a: (cell death increased process quality) y1Tg + MO1-rasa1a ZDB-PUB-140520-6
- hsbp1b: (decreased amount) WT + MO1-hsbp1b ZDB-PUB-140303-9
- rps3a: (undulate) AB + MO1-rps3a ZDB-PUB-061229-22; (quality) rps3a<hi1290Tg> ZDB-PUB-060503-2
- dhrs12la: (absent) WT + MO1-dhrs12la ZDB-PUB-191110-8
- ctcf: (morphology) WT + MO3-ctcf ZDB-PUB-180504-13; (morphology) WT + MO4-ctcf ZDB-PUB-180504-13
- col4a5 (collagen type IV alpha 5 chain): (basement membrane organization decreased process quality) col4a5<s510/s510>; s318tTg ZDB-PUB-151010-2; (basement membrane spatial pattern) col4a5<s510/s510>; s318tTg ZDB-PUB-151010-2; (basement membrane irregular spatial pattern) col4a5<s510/s510>; s318tTg ZDB-PUB-151010-2
- mob4: (decreased area) WT + MO1-mob4 ZDB-PUB-230315-36; (cell population proliferation decreased occurrence) WT + MO1-mob4 ZDB-PUB-230315-36
- rnf220a: (decreased amount) rnf220a<sdu24/sdu24> ZDB-PUB-190724-42
- gli2a: (quality) gli2a<ty17a/ty17a> ZDB-PUB-060503-2
- dync2li1: (swollen) WT + MO1-dync2li1 ZDB-PUB-090601-13
- flb: (quality) flb<m224> (AB) ZDB-PUB-060503-2
- wnt5b: (axon morphology) wnt5b<hi1780bTg/hi1780bTg> (AB/TU) ZDB-PUB-100910-14; (axon mislocalised) wnt5b<hi1780bTg/hi1780bTg> (AB/TU) ZDB-PUB-100910-14; (anterior/posterior pattern specification disrupted) wnt5b<hi1780bTg/hi1780bTg> (AB/TU) ZDB-PUB-100910-14; 2 more
- kep: (quality) kep<m733> (AB) ZDB-PUB-060503-2
- kif1b: (oligodendrocyte morphology) kif1b<st43/st43> ZDB-PUB-090616-36; (compact myelin decreased amount) kif1b<st43/st43> ZDB-PUB-090616-36
- ap1g2: (decreased amount) WT + MO1-ap1g2 ZDB-PUB-170405-7; (morphology) WT + MO1-ap1g2 ZDB-PUB-170405-7
- unm_to15d: (morphology) unm_to15d<to15d/to15d> ZDB-PUB-970210-19; (quality) unm_to15d<to15d> ZDB-PUB-060503-2
- unm_m613: (quality) unm_m613<m613> (AB) ZDB-PUB-060503-2; (morphology) unm_m613<m613/m613> (AB) ZDB-PUB-970210-18
- nomo: (GABAergic neuron decreased amount) nomo<zf3952/zf3952>; ion84Tg/ion84Tg ZDB-PUB-240123-5; (decreased amount) nomo<zf3952/zf3952> ZDB-PUB-240123-5; (glutamatergic neuron decreased amount) nomo<zf3952/zf3952>; nns14Tg/nns14Tg ZDB-PUB-240123-5
- coq2 (coenzyme Q2, polyprenyltransferase): (edematous) WT + MO1-coq2 ZDB-PUB-130213-4
- sash1a: (microglial cell decreased amount) hkz04tTg + MO1-sash1a (TU) ZDB-PUB-231002-92; (astrocyte spatial pattern) mi2001Tg + MO1-sash1a (TU) ZDB-PUB-231002-92; (astrocyte direction) mi2001Tg + MO1-sash1a (TU) ZDB-PUB-231002-92; 5 more
- edn1: (absent) edn1<tf216b/tf216b> ZDB-PUB-130710-93
- crhr1: (decreased amount) crhr1<ca403/ca403> (TL) ZDB-PUB-250217-1
- rhoab: (apoptotic) WT + MO1-rhoab ZDB-PUB-070920-21
- tbk1: (programmed cell death increased process quality) AB + CRISPR3-tbk1 + CRISPR4-tbk1 + CRISPR5-tbk1 + CRISPR6-tbk1 ZDB-PUB-250313-33
- scinlb: (opaque) WT + MO2-scinlb ZDB-PUB-090819-3
- apt: (quality) apt<m597> (AB) ZDB-PUB-060503-2
- gmds: (morphology) gmds<p31erb/p31erb> ZDB-PUB-101115-11
- rpl35a: (undulate) AB + MO1-rpl35a ZDB-PUB-061229-22; (opaque) AB + MO1-rpl35a ZDB-PUB-061229-22
- dri: (quality) dri<mi98> ZDB-PUB-060503-2
- gbx1: (anterior-posterior axis decreased length) WT + MO2-gbx1 ZDB-PUB-090407-14; (anterior region decreased size) WT + MO1-gbx1 ZDB-PUB-090407-14; (anterior-posterior axis decreased length) WT + MO1-gbx1 ZDB-PUB-090407-14; 1 more
- clp1 (cleavage factor polyribonucleotide kinase subunit 1): (apoptotic) clp1<amc1/amc1> ZDB-PUB-140513-86
- thraa (thyroid hormone receptor alpha a): (increased amount) WT + MO2-thraa ZDB-PUB-121205-29
- jmjd6: (decreased size) WT + MO2-jmjd6 ZDB-PUB-041008-11
- lzic: (degenerate) WIK/AB + MO1-lzic ZDB-PUB-050607-10; (degenerate) WIK/AB + MO2-lzic ZDB-PUB-050607-10
- lot: (quality) lot<m236> (AB) ZDB-PUB-060503-2
- gabra1: (has fewer parts of type hindbrain inhibitory synapse) gabra1<udm103/udm103>; ot1Tg ZDB-PUB-181017-15; (GABAergic neuron decreased distribution) gabra1<udm103/udm103> ZDB-PUB-181017-15; (GABAergic neuron decreased amount) gabra1<udm103/udm103> ZDB-PUB-181017-15; 5 more
- ppp4ca: (axon decreased length) WT + MO5-ppp4ca ZDB-PUB-120510-20; (axon disorganized) WT + MO5-ppp4ca ZDB-PUB-120510-20
- kank3: (apoptotic) WT + MO1-kank3 ZDB-PUB-120306-19
- yy1a: (decreased size) WT + MO1-yy1a ZDB-PUB-160301-1
- mif: (apoptotic) WT + MO3-mif ZDB-PUB-071219-3; (decreased size) WT + MO3-mif ZDB-PUB-071219-3
- tnfaip1 (tumor necrosis factor, alpha-induced protein 1 (endothelial)): (decreased distribution) tnfaip1<zf4096/zf4096> (TU) ZDB-PUB-230528-44
- cables1: (degenerate) AB/TU + MO1-cables1 ZDB-PUB-110103-18
- notch3: (cell death increased rate) notch3<st51/+> ZDB-PUB-130708-28
- ent: (quality) ent<m584> (AB) ZDB-PUB-060503-2
- utp11: (anterior/posterior pattern specification disrupted) utp11<hi2937Tg/hi2937Tg> (AB/TU) ZDB-PUB-100910-14; (radial glial cell morphology) utp11<hi2937Tg/hi2937Tg> (AB/TU) ZDB-PUB-100910-14; (quality) utp11<hi2937Tg> ZDB-PUB-060503-2; 2 more
- cfy: (spindle spatial pattern) cfy<mi1/mi1>; kca6Tg ZDB-PUB-170512-6; (centrosome adjacent to hindbrain centrosome) cfy<mi1/mi1> ZDB-PUB-170512-6; (centrosome size) cfy<mi1/mi1> ZDB-PUB-170512-6; 7 more
- usp4: (increased width) AB + MO2-usp4 ZDB-PUB-170505-9; (increased width) AB + MO3-usp4 ZDB-PUB-170505-9
- nrg1: (oligodendrocyte decreased amount) WT + MO1-nrg1 ZDB-PUB-081114-9
- dclk2a: (apoptotic) WT + MO1-dclk2a ZDB-PUB-070523-7
- ptf1a: (apoptotic process increased occurrence) ptf1a<nub34/nub34> ZDB-PUB-201002-54; (posterior side apoptotic) ptf1a<nub34/nub34> ZDB-PUB-201002-54
- sfpq: (increased distribution) sfpq<kg41/kg41> ZDB-PUB-170411-8; (lacks all parts of type rhombomere compartment boundary) sfpq<kg41/kg41> ZDB-PUB-170411-8; (axon decreased amount) sfpq<tr241/tr241> ZDB-PUB-070330-42; 3 more
- chd1l: (oligodendrocyte decreased amount) chd1l<sa14029/+>; vu12Tg (AB, TL) ZDB-PUB-240731-4; (decreased distribution) chd1l<sa14029/+>; vu12Tg (AB, TL) ZDB-PUB-240731-4
- mych: (increased width) AB + MO1-mych ZDB-PUB-080501-11
- fn1a: (morphology) fn1a<ta219/ta219> ZDB-PUB-970210-17; (quality) fn1a<ta219/ta219> ZDB-PUB-060503-2
- gdnfa: (decreased distribution) gdnfa<ot218/ot218>; ot80Tg (AB) ZDB-PUB-200626-10; (decreased amount) gdnfa<ot218/ot218>; ot80Tg (AB) ZDB-PUB-200626-10
- pals1a: (quality) pals1a<hi2226Tg> ZDB-PUB-060503-2
- usp42: (bulbous) AB + MO1-usp42 ZDB-PUB-100105-30
- dyrk1aa: (vasculature decreased amount) dyrk1aa<krb1/krb1> ZDB-PUB-190507-7; (hemorrhagic) dyrk1aa<krb1/krb1> ZDB-PUB-190507-7
- prdm12b: (has fewer parts of type oligodendrocyte) WT + MO1-prdm12b ZDB-PUB-140513-348; (has fewer parts of type glioblast (sensu Vertebrata)) vu12Tg + MO1-prdm12b ZDB-PUB-140513-348
- rb1: (neoplastic) WT + CRISPR1-rb1 ZDB-PUB-180622-18
- neo1a: (morphology) WT + MO2-neo1a ZDB-PUB-040415-3; (neuron decreased amount) WT + MO2-neo1a ZDB-PUB-040415-3
- neflb: (neuron decreased amount) AB + MO1-neflb ZDB-PUB-181221-6; (apoptotic process increased occurrence) AB + MO1-neflb ZDB-PUB-181221-6
- cyp26a1: (edematous) cyp26a1<rw716/rw716> ZDB-PUB-140513-276; (edematous) WT + MO4-cyp26a1 + MO5-cyp26a1 ZDB-PUB-140513-276
- pdcd6ip: (grey matter physical object quality) TU + MO2-pdcd6ip ZDB-PUB-181220-7; (grey matter physical object quality) TU + MO1-pdcd6ip ZDB-PUB-181220-7
- actr10: (decreased amount) actr10<stl83/stl83> ZDB-PUB-171028-13
- pcdh19: (disorganized) WT + MO2-pcdh19 ZDB-PUB-090727-4
- nel: (quality) nel<m728> (AB) ZDB-PUB-060503-2
- shha: (decreased amount) AB + MO1-shha ZDB-PUB-170512-2
- nr1d1 (nuclear receptor subfamily 1, group d, member 1): (autolysosome increased amount) nr1d1<sus010/sus010> ZDB-PUB-160514-12
- rpl6: (undulate) AB + MO1-rpl6 ZDB-PUB-061229-22; (quality) rpl6<hi3655bTg> ZDB-PUB-060503-2
- exosc9: (absent) rw0Tg + MO1-exosc9 ZDB-PUB-180508-10; (absent) rw0Tg + CRISPR2-exosc9 ZDB-PUB-180508-10
- rpl36a (ribosomal protein L36A): (opaque) AB + MO1-rpl36a ZDB-PUB-061229-22
- adam19b: (axonogenesis decreased magnitude) adam19b<sl19/sl19>; sl1Tg ZDB-PUB-190322-6
- maj: (quality) maj<m506> (AB) ZDB-PUB-060503-2
- tep: (quality) tep<m447> (AB) ZDB-PUB-060503-2
- f10: (hemorrhagic) f10<mi4003/mi4003> ZDB-PUB-170604-2
- mafba (MAF bZIP transcription factor Ba): (decreased length) mafba<b337/b337> (AB) ZDB-PUB-970127-5; (morphology) mafba<b337/b337> (AB) ZDB-PUB-040916-2; (radial glial cell disorganized) mafba<b337/b337> (AB) ZDB-PUB-040916-2
- nup93: (apoptotic) nup93<hi4Tg/hi4Tg> ZDB-PUB-970207-3
- acvr2aa: (apoptotic) WT + MO1-acvr2aa ZDB-PUB-050701-3
- ppp1cc (protein phosphatase 1, catalytic subunit, gamma isozyme): (distended) WT + MO1-ppp1cc + MO2-ppp1cc ZDB-PUB-090429-4
- clu (clusterin): (apoptotic process increased occurrence) WT + MO1-clu ZDB-PUB-230608-31
- rab11fip4a: (apoptotic) WT + MO1-rab11fip4a ZDB-PUB-060210-4
- ddx18: (quality) ddx18<hi1727Tg> ZDB-PUB-060503-2
- apo: (quality) apo<m404> (AB) ZDB-PUB-060503-2; (quality) apo<m491> (AB) ZDB-PUB-060503-2
- socs4: (decreased amount) WT + MO1-socs4 ZDB-PUB-220226-8
- mak16: (glial cell (sensu Vertebrata) mislocalised) mak16<hi1055aTg/hi1055aTg> (AB/TU) ZDB-PUB-100910-14; (axon mislocalised) mak16<hi1055aTg/hi1055aTg> (AB/TU) ZDB-PUB-100910-14
- kdm6a (lysine demethylase 6A): (decreased size) AB/TL + MO3-kdm6a + MO4-kdm6a ZDB-PUB-150515-6
- appb: (lacks parts or has fewer parts of type Mauthner neuron) WT + MO5-appb ZDB-PUB-160321-2; (neuron differentiation decreased occurrence) WT + MO5-appb ZDB-PUB-160321-2; (decreased amount) appb<zf3355/zf3355> (AB) ZDB-PUB-200625-3; 4 more
- gspt1l: (central artery increased branchiness) gspt1l<cq37/cq37>; zf544Tg ZDB-PUB-170313-1; (central artery increased branchiness) gspt1l<cq37/cq37>; s843Tg ZDB-PUB-170313-1; (increased amount) gspt1l<cq37/cq37> ZDB-PUB-170313-1; 6 more
- tbx1: (neural crest cell decreased amount) AB + MO2-tbx1 ZDB-PUB-100614-24
- unm_te356b: (degenerate) unm_te356b<te356b/te356b> ZDB-PUB-970210-19
- cdh1: (posterior region morphology) cdh1<rk3/rk3> ZDB-PUB-050523-7
- kif2a: (absent) kif2a<lv102/lv102> ZDB-PUB-210819-1; (increased distribution) kif2a<lv102/lv102> ZDB-PUB-210819-1; (apoptotic process increased process quality) kif2a<lv102/lv102> ZDB-PUB-210819-1
- rpl14 (ribosomal protein L14): (quality) rpl14<hi823Tg> ZDB-PUB-060503-2
- reck: (central artery decreased amount) ia4Tg; s896Tg + MO1-reck ZDB-PUB-150609-10; (central artery absent) ia4Tg; s896Tg + MO1-reck ZDB-PUB-150609-10; (central artery absent) s843Tg + MO1-reck ZDB-PUB-150609-10
- rab5c: (distended) WT + MO2-rab5c + MO3-rab5c ZDB-PUB-090429-4
- pgap3: (decreased amount) vu19Tg + MO1-pgap3 ZDB-PUB-200731-13
- s1pr1: (malformed) y1Tg + MO2-s1pr1 ZDB-PUB-120907-16
- fgfr4: (decreased size) WT + CRISPR1-fgfr4 + CRISPR2-fgfr4 ZDB-PUB-150607-1
- esrrga: (swollen) WT + MO1-esrrga ZDB-PUB-140513-127; (swollen) WT + MO2-esrrga ZDB-PUB-140513-127
- unm_tm79c: (degenerate) unm_tm79c<tm79c/tm79c> ZDB-PUB-970210-19
- notch1a: (has extra parts of type Mauthner neuron) WT + MO3-notch1a + MO4-notch1a ZDB-PUB-160321-2; (has extra parts of type Mauthner neuron) ue1Tg; ue2Tg + MO5-notch1a ZDB-PUB-180410-1
- cdk10: (neuron decreased amount) WT + MO1-cdk10 + MO4-tp53 ZDB-PUB-130816-36; (neuron decreased amount) as8Tg + MO1-cdk10 + MO4-tp53 ZDB-PUB-130816-36; (morphology) WT + MO1-cdk10 + MO4-tp53 ZDB-PUB-130816-36
- fbl: (quality) fbl<hi2581Tg> ZDB-PUB-060503-2; (quality) fbl<hi3580Tg> ZDB-PUB-060503-2
- rest: (increased amount) rest<sbu29/+> ZDB-PUB-160909-3; (increased distribution) rest<sbu29/+> ZDB-PUB-160909-3; (mislocalised) rest<sbu29/+> ZDB-PUB-160909-3
- camk2b1: (swollen) WT + MO1-camk2b1 ZDB-PUB-090407-19
- unm_m488: (quality) unm_m488<m488> (AB) ZDB-PUB-060503-2
- wnt1: (decreased width) WT + MO1-wnt1 ZDB-PUB-050125-4
- yur: (quality) yur<m479> (AB) ZDB-PUB-060503-2; (quality) yur<m627> (AB) ZDB-PUB-060503-2
- nostrin: (edematous) y1Tg + MO3-nostrin ZDB-PUB-120706-13
- sars1: (blood vasculature branched) sars1<s277/s277>; s843Tg ZDB-PUB-090511-23
- hdac1: (quality) hdac1<hi1618Tg> ZDB-PUB-060503-2
- hmgcs1: (oligodendrocyte decreased amount) hmgcs1<vu57/vu57> ZDB-PUB-160725-7; (oligodendrocyte poorly differentiated) hmgcs1<vu57/vu57> (AB) ZDB-PUB-140513-462
- rps7: (inflated) rps7<hi1034bTg/hi1034bTg> ZDB-PUB-150702-3
- dns: (quality) dns<te350> ZDB-PUB-060503-2
- trappc9: (decreased distribution) trappc9<scu306/scu306> (AB) ZDB-PUB-230707-40; (decreased distribution) trappc9<scu303/scu303> (AB) ZDB-PUB-230707-40; (decreased distribution) trappc9<scu304/scu304> (AB) ZDB-PUB-230707-40; 4 more
- unm_ty19a: (degenerate) unm_ty19a<ty19a/ty19a> ZDB-PUB-970210-19
- atoh1c: (anterior margin increased amount) atoh1c<fh367/fh367>; fh430Tg; s1999tTg ZDB-PUB-180321-2; (anterior margin mislocalised) atoh1c<fh367/fh367>; fh430Tg; s1999tTg ZDB-PUB-180321-2; (anterior margin increased amount) atoh1c<fh367/fh367> ZDB-PUB-180321-2; 1 more
- unm_tt227c: (quality) unm_tt227c<tt227c> ZDB-PUB-060503-2; (morphology) unm_tt227c<tt227c/tt227c> ZDB-PUB-970210-29
- adamts18: (edematous) AB + MO1-adamts18 ZDB-PUB-191114-1
- slc16a2: (decreased amount) AB + MO5-slc16a2 ZDB-PUB-171204-35; (oligodendrocyte decreased amount) slc16a2<biu4/biu4>; ck1Tg ZDB-PUB-160925-3; (increased amount) AB + MO5-slc16a2 ZDB-PUB-171204-35
- nus1: (increased accumulation hindbrain cholesterol) WT + MO1-nus1 ZDB-PUB-210319-12
- uhi: (has fewer parts of type grey matter) uhi<m172/m172> (AB) ZDB-PUB-970210-18
- smo: (dorso-lateral region decreased distribution) smo<b641/b641> ZDB-PUB-150926-3; (axial region decreased amount) smo<b641/b641> ZDB-PUB-150926-3; (anterior/posterior pattern specification disrupted) smo<hi229Tg/hi229Tg> (AB/TU) ZDB-PUB-100910-14; 1 more
- bida: (quality) bid<to15c> ZDB-PUB-060503-2; (morphology) bid<to15c/to15c> ZDB-PUB-970210-17
- gli2b: (astrocyte decreased amount) WT + MO1-gli2b ZDB-PUB-071210-37
- balh: (quality) balh<tp71d/tp71d> ZDB-PUB-060503-2
- gali: (quality) gali<m492> (AB) ZDB-PUB-060503-2; (quality) gali<m510> (AB) ZDB-PUB-060503-2
- mfsd2aa: (regulation of blood-brain barrier permeability occurrence) mfsd2aa<hm37/hm37>; s896Tg ZDB-PUB-190821-6; (regulation of blood-brain barrier permeability disrupted) lri500Tg; s896Tg + CRISPR2-mfsd2aa + CRISPR3-mfsd2aa ZDB-PUB-190821-6
- prnprs3: (apoptotic) WT + MO4-prnprs3 ZDB-PUB-101108-21; (morphology) WT + MO4-prnprs3 ZDB-PUB-101108-21
- taf1: (increased distribution) taf1<stl456/stl456> ZDB-PUB-231002-109
- pcsk9: (structure) WT + MO1-pcsk9 ZDB-PUB-060816-15
- med14: (quality) med14<m628/m628> (AB) ZDB-PUB-060503-2
- gper1: (decreased size) WT + MO2-gper1 ZDB-PUB-130422-13; (decreased size) WT + MO1-gper1 ZDB-PUB-130422-13
- fgf16: (lacks all parts of type oligodendrocyte) WT + MO1-fgf16 ZDB-PUB-141031-2
